Organism: Homo sapiens
Source: ChEA3 tissue library, urinary
Content: genes co-expressed with the factor in samples of this tissue

Co-expressed genes (300):
RAPGEFL1, LRATD1, GRHL3, RARG, DUOXA1, PTK6, DUOX1, SH3PXD2A, EVPL, SYTL1, EHF, TMEM79, ESRP2, CRYBG2, SYT8, KLF5, ARHGAP32, LAD1, EPN3, AQP3, RIPK3, BICDL2, TMEM229B, NECTIN4, ERBB3,
NOTCH3, KRT15, FXYD3, RHOV, ATP8B1, C1orf116, HR, LYPD3, ZNF385A, POF1B, TNNI2, TRIM29, ZNF750, SSH3, NECTIN1, CDC42EP3P1, CDC42BPG, ALDH3B2, SERINC5, SACK1F, IKZF2, TNK1, FUT3, IQANK1, MAPK13,
DENND2D, SACK1C, SEMA3F, MAST4, PLEKHN1, TRERF1, PLEKHA7, NBEAL2, ADGRF4, CUL9, INAVA, HEBP2, CTNND1, FABP12, KRT4, SDC1, NHSL3, PITX1, LY6D, FOXN1, RP11-347H15.1, ADIRF, TP63, SNX33, TRAK1,
VSIG2, KRT13, RBBP8NL, S100A9, RAB25, ZNF185, RP11-61D1.2, LRRC1, DUX4L50, SMIM22, SACK1B, TMEM184A, HPGD, LGALS7B, CARS1P2, RAB15, PPL, TTC22, MAML3, CYP4F12, EPHA1, MPP7, PGLYRP3, CYMP, HS3ST6,
GABRQ, DHRS2, NOTCH1, FAT2, FER1L4, P2RY2, PCED1CP, PPFIBP2, RP11-390P2.2, BTBD16, SLK, CYP4B1, FABP5, ENTPD3, ACSM6, DQX1, KLF3, ARHGAP27, S100A8, PLCD1, TACSTD2, CAB39L, SDR42E1, ZNF436, TBX3,
ACER2, CBLC, DTX4, ZDHHC20, CRYBG1, NPAS2, ITPRIPL2, TMEM154, PIK3C2B, TP53AIP1, NT5C2, JUP, PARD6G, PRY, GJB7, ARHGEF19, PRYP3, RPS2P25, MYH14, CASP1P2, GBP6, STK24, CRABP2, CAPNS2, PKP1,
FABP5P7, RELCH, RP11-539E17.3, NIPAL2, SGPL1, SACK1H, ESRP1, PADI3, STON2, IL20RA, AC007742.3, ELOCP26, AGO4, TET3, PROM2, MYCL, MMP28, DEFB126, BCAS1, ZBTB7B, CDY5P, CDY9P, SLC25A5P4, RNASEH2CP1, ACSL5,
MYO5B, RP11-255H23.2, CYB5R2, CDH1, ICA1, RREB1, SFN, KRT19, SLC9A3P2, PLEKHG6, PERP, PGBDF, GRHL2, NPEPPS, OSBPL2, RP11-754I20.1, HES2, WSCD2, TMPRSS4, GM2AP1, TOP2B, ADH7, ZDHHC13, RP11-507K12.1, SLC14A1,
ARFGEF3, SIDT1, SMAD3, CDCA4P2, ZNF440, JMJD7-PLA2G4B, TINCR, LIMK2, FHIP1A, DUX4L7, CASZ1, H3C11, PLXNB3, SPINT1, PLCH2, GAREM1, TMC7, CLDN7, SLC9A2, OVOL1, RP11-373A6.1, AHNAK, STYK1, ACOX3, CYP2C18,
CALML3, SMCP, VSNL1, NADSYN1, VIPR1, MPZL2, KHNYN, ZNF737, RP11-152F13.13, KDM5B, ZNF626, OR5M11, RP11-8L18.3, SH3TC2, NDUFS5P1, ABHD17C, CCSER1, EMP2, CROT, H3C4, CERS3, CYCSP6, CYP4F22, SEMA4B, ANXA8L1,
ANXA8, DGAT2, DDR1, PLA2G2F, VPS13D, ARL14, RP11-572H4.1, FAM174B, RAB11FIP1, CLEC2A, DSG3, DAPP1, NYNRIN, DUX4L8, EHBP1L1, A2ML1, FOXA1, DDI2, ADAD1P2, RNF128, PADI1, BNIP3P39, IGSF3, VN1R21P, SYT7,
PPP1R13L, FOXQ1, LYPD6B, DTX2, PCDHB14, PPIP5K1, RP11-354B3.1, ANKRD30BL, SACK1E, ASCC2, FOSL2, ARSFP1, GALNT5, MST1R, IRF6, ANKRD13D, TYRO3P, OXR1, LONP2, PKP3, MOB3C, GPD2, DGKA, RP11-629O19.1, HECA

Transcription factor: ZBTB7C (zinc finger and BTB domain containing 7C)
